# competitive fitness: increased (part 9 of 11)

Organism: Saccharomyces cerevisiae S288C
Source: Saccharomyces Genome Database phenotype annotations

The ability of a mutant strain to grow or survive under conditions of direct competition with wild type or other mutants.

Genes whose perturbation gives this phenotype, continued:
- IRC23: null, homozygous diploid, competitive growth, glycerol medium (YPG) PMID:23103169
- MPC54: null, competitive growth, minimal medium, Relative fitness score: 1.013 PMID:18622397
- LRE1: null, competitive growth, minimal medium, Relative fitness score: 1.005 PMID:18622397; null, homozygous diploid, competitive growth, glycerol medium (YPG) PMID:23103169; null, homozygous diploid, competitive growth, conditions that mimic Phase II of a batch fermentation (equi PMID:24040173
- RTA1: null, homozygous diploid, competitive growth, rich medium (YPD) w/6% ethanol (ETH) PMID:23103169
- BUR6: reduction of function, competitive growth, minimal medium, Relative fitness score: 1.001 PMID:18622397
- YKR047W: null, competitive growth, YPD PMID:23103169; null, homozygous diploid, competitive growth, glycerol medium (YPG) PMID:23103169; null, homozygous diploid, competitive growth, rich medium (YPD) w/6% ethanol (ETH) PMID:23103169; 1 more
- SAT4: null, homozygous diploid, competitive growth, glycerol medium (YPG) PMID:23103169
- CDC34: reduction of function, competitive growth, minimal medium, Relative fitness score: 1.006 PMID:18622397
- EMC6: null, homozygous diploid, competitive growth, synthetic complete medium (SC) PMID:23103169
- YBR116C: null, competitive growth, minimal medium, Relative fitness score: 1.001 PMID:18622397
- ELO1: null, homozygous diploid, competitive growth, glycerol medium (YPG) PMID:23103169
- HIR2: null, homozygous diploid, competitive growth, synthetic oak exudate medium (OAK) PMID:23103169
- LHP1 (tRNA maturation protein LHP1): null, competitive growth, minimal medium, Relative fitness score: 1.021 PMID:18622397; null, homozygous diploid, competitive growth, synthetic complete medium (SC) PMID:23103169
- HST2: null, competitive growth, minimal medium, Relative fitness score: 1.014 PMID:18622397
- CDC23: reduction of function, competitive growth, minimal medium, Relative fitness score: 1.002 PMID:18622397
- IRC24: null, competitive growth, minimal medium, Relative fitness score: 1.003 PMID:18622397
- YBR051W: null, competitive growth, minimal medium, Relative fitness score: 1.019 PMID:18622397
- MSA2: null, homozygous diploid, competitive growth, rich medium (YPD) w/6% ethanol (ETH) PMID:23103169
- YEL067C: null, competitive growth, minimal medium, Relative fitness score: 1.002 PMID:18622397
- RAD14 (DNA repair protein RAD14): null, competitive growth, minimal medium, Relative fitness score: 1.014 PMID:18622397
- SKN1: null, homozygous diploid, competitive growth, glycerol medium (YPG) PMID:23103169; null, homozygous diploid, competitive growth, synthetic complete medium (SC) PMID:23103169
- YBR071W: null, competitive growth, minimal medium, Relative fitness score: 1.005 PMID:18622397; null, homozygous diploid, competitive growth, glycerol medium (YPG) PMID:23103169; null, homozygous diploid, competitive growth, rich medium (YPD) w/6% ethanol (ETH) PMID:23103169; 1 more
- GUP2 (putative O-acyltransferase): null, homozygous diploid, competitive growth, glycerol medium (YPG) PMID:23103169
- NAM7: null, competitive growth, YPD PMID:23103169
- ATG31: null, competitive growth, minimal medium, Relative fitness score: 1.025 PMID:18622397
- YJR026W: null, competitive growth, minimal medium, Relative fitness score: 1.002 PMID:18622397
- MIH1: null, homozygous diploid, competitive growth, glycerol medium (YPG) PMID:23103169
- TYW3: null, homozygous diploid, competitive growth, glycerol medium (YPG) PMID:23103169; null, homozygous diploid, competitive growth, synthetic oak exudate medium (OAK) PMID:23103169
- SAC1: null, competitive growth, minimal medium, Relative fitness score: 1.068 PMID:18622397
- RPO21: reduction of function, competitive growth, minimal medium, Relative fitness score: 1.010 PMID:18622397
- EFM1: null, competitive growth, minimal medium, Relative fitness score: 1.005 PMID:18622397
- GAL1: null, homozygous diploid, competitive growth, synthetic complete medium (SC) PMID:23103169
- HSH155: reduction of function, competitive growth, minimal medium, Relative fitness score: 1.013 PMID:18622397
- MLP2: null, competitive growth, minimal medium, Relative fitness score: 1.044 PMID:18622397
- CDC28: reduction of function, competitive growth, minimal medium, Relative fitness score: 1.001 PMID:18622397
- ECM22 (Ecm22p): null, competitive growth, minimal medium, Relative fitness score: 1.004 PMID:18622397
- YHR095W: null, competitive growth, minimal medium, Relative fitness score: 1.018 PMID:18622397
- NAS6: null, competitive growth, minimal medium, Relative fitness score: 1.002 PMID:18622397; null, homozygous diploid, competitive growth, glycerol medium (YPG) PMID:23103169; null, homozygous diploid, competitive growth, rich medium (YPD) w/6% ethanol (ETH) PMID:23103169
- MRX11: null, homozygous diploid, competitive growth, glycerol medium (YPG) PMID:23103169
- STP4: null, homozygous diploid, competitive growth, glycerol medium (YPG) PMID:23103169
- TOR2: reduction of function, competitive growth, minimal medium, Relative fitness score: 1.003 PMID:18622397
- BDS1: null, homozygous diploid, competitive growth, conditions that mimic Phase I of a batch fermentation (equiv PMID:24040173
- YLR041W: null, competitive growth, minimal medium, Relative fitness score: 1.01 PMID:18622397
- NPR1: null, homozygous diploid, competitive growth, glycerol medium (YPG) PMID:23103169; null, homozygous diploid, competitive growth, conditions that mimic Phase I of a batch fermentation (equiv PMID:24040173
- DAN1: null, competitive growth, minimal medium, Relative fitness score: 1.008 PMID:18622397
- YLR232W: null, competitive growth, minimal medium, Relative fitness score: 1.005 PMID:18622397
- BUG1: null, homozygous diploid, competitive growth, synthetic complete medium (SC) PMID:23103169; null, homozygous diploid, competitive growth, synthetic oak exudate medium (OAK) PMID:23103169
- GPB2: null, competitive growth, minimal medium, Relative fitness score: 1.034 PMID:18622397; null, homozygous diploid, competitive growth, glycerol medium (YPG) PMID:23103169; null, homozygous diploid, competitive growth, synthetic complete medium (SC) PMID:23103169
- GTT3: null, competitive growth, minimal medium, Relative fitness score: 1.005 PMID:18622397
- NDC80: reduction of function, competitive growth, minimal medium, Relative fitness score: 1.002 PMID:18622397
- MOG1: null, homozygous diploid, competitive growth, conditions that mimic Phase II of a batch fermentation (equi PMID:24040173
- YRR1: null, competitive growth, minimal medium, Relative fitness score: 1.025 PMID:18622397
- SBA1: null, competitive growth, minimal medium, Relative fitness score: 1.004 PMID:18622397
- CSC1: null, homozygous diploid, competitive growth, glycerol medium (YPG) PMID:23103169; null, homozygous diploid, competitive growth, synthetic oak exudate medium (OAK) PMID:23103169
- YIL108W (putative metalloendopeptidase): null, competitive growth, minimal medium, Relative fitness score: 1.003 PMID:18622397
- BAP3: null, competitive growth, minimal medium, Relative fitness score: 1.003 PMID:18622397
- RPS29B: null, competitive growth, YPD PMID:23103169
- CUE5 (ubiquitin-binding protein CUE5): null, competitive growth, minimal medium, Relative fitness score: 1.037 PMID:18622397; null, homozygous diploid, competitive growth, rich medium (YPD) w/6% ethanol (ETH) PMID:23103169; null, homozygous diploid, competitive growth, synthetic complete medium (SC) PMID:23103169
- YDR248C: null, homozygous diploid, competitive growth, rich medium (YPD) w/6% ethanol (ETH) PMID:23103169
- YDL012C: null, competitive growth, minimal medium, Relative fitness score: 1.019 PMID:18622397; null, homozygous diploid, competitive growth, glycerol medium (YPG) PMID:23103169; null, homozygous diploid, competitive growth, synthetic complete medium (SC) PMID:23103169
- PGC1: null, homozygous diploid, competitive growth, glycerol medium (YPG) PMID:23103169; null, homozygous diploid, competitive growth, rich medium (YPD) w/6% ethanol (ETH) PMID:23103169
- MET10: null, competitive growth, minimal medium, Relative fitness score: 1.036 PMID:18622397
- YFR056C: null, competitive growth, minimal medium, Relative fitness score: 1.011 PMID:18622397; null, homozygous diploid, competitive growth, glycerol medium (YPG) PMID:23103169
- TDA2 (Tda2p): null, competitive growth, minimal medium, Relative fitness score: 1.004 PMID:18622397
- WTM2: null, competitive growth, minimal medium, Relative fitness score: 1.004 PMID:18622397
- APS2: null, homozygous diploid, competitive growth, rich medium (YPD) w/6% ethanol (ETH) PMID:23103169
- YNR021W: null, competitive growth, minimal medium, Relative fitness score: 1.009 PMID:18622397
- SET2: null, homozygous diploid, competitive growth, glycerol medium (YPG) PMID:23103169
- ESP1: reduction of function, competitive growth, minimal medium, Relative fitness score: 1.004 PMID:18622397
- YOL106W: null, competitive growth, minimal medium, Relative fitness score: 1.015 PMID:18622397
- YHR140W: null, competitive growth, minimal medium, Relative fitness score: 1.005 PMID:18622397; null, homozygous diploid, competitive growth, glycerol medium (YPG) PMID:23103169; null, homozygous diploid, competitive growth, rich medium (YPD) w/6% ethanol (ETH) PMID:23103169
- HIS7: null, homozygous diploid, competitive growth, synthetic complete medium (SC) PMID:23103169
- URK1: null, competitive growth, minimal medium, Relative fitness score: 1.011 PMID:18622397
- ERT1: null, competitive growth, minimal medium, Relative fitness score: 1.002 PMID:18622397
- SPR6: null, competitive growth, minimal medium, Relative fitness score: 1.004 PMID:18622397
- UTP21: reduction of function, competitive growth, minimal medium, Relative fitness score: 1.003 PMID:18622397
- YGL152C: null, homozygous diploid, competitive growth, synthetic complete medium (SC) PMID:23103169
- YMR103C: null, competitive growth, minimal medium, Relative fitness score: 1.001 PMID:18622397; null, homozygous diploid, competitive growth, rich medium (YPD) w/6% ethanol (ETH) PMID:23103169
- EXG2: null, competitive growth, minimal medium, Relative fitness score: 1.005 PMID:18622397; null, homozygous diploid, competitive growth, glycerol medium (YPG) PMID:23103169
- ATG19: null, homozygous diploid, competitive growth, rich medium (YPD) w/6% ethanol (ETH) PMID:23103169
- YLL032C (uncharacterized protein): null, homozygous diploid, competitive growth, glycerol medium (YPG) PMID:23103169
- ERG5: null, competitive growth, minimal medium, Relative fitness score: 1.019 PMID:18622397
- YOR062C: null, competitive growth, minimal medium, Relative fitness score: 1.024 PMID:18622397; null, homozygous diploid, competitive growth, glycerol medium (YPG) PMID:23103169
- YFL019C: null, competitive growth, minimal medium, Relative fitness score: 1.001 PMID:18622397
- YGR151C: null, competitive growth, minimal medium, Relative fitness score: 1.004 PMID:18622397
- FLC1: null, competitive growth, minimal medium, Relative fitness score: 1.002 PMID:18622397; null, homozygous diploid, competitive growth, glycerol medium (YPG) PMID:23103169; null, homozygous diploid, competitive growth, rich medium (YPD) w/6% ethanol (ETH) PMID:23103169
- PMP1: null, homozygous diploid, competitive growth, conditions that mimic Phase I of a batch fermentation (equiv PMID:24040173
- YCR085W: null, homozygous diploid, competitive growth, synthetic complete medium (SC) PMID:23103169
- ROQ1: null, competitive growth, minimal medium, Relative fitness score: 1.041 PMID:18622397; null, homozygous diploid, competitive growth, glycerol medium (YPG) PMID:23103169; null, homozygous diploid, competitive growth, rich medium (YPD) w/6% ethanol (ETH) PMID:23103169; 2 more
- PGM1: null, homozygous diploid, competitive growth, glycerol medium (YPG) PMID:23103169
- RPN14: null, competitive growth, minimal medium, Relative fitness score: 1.004 PMID:18622397; null, homozygous diploid, competitive growth, glycerol medium (YPG) PMID:23103169
- PDS1 (securin): reduction of function, competitive growth, minimal medium, Relative fitness score: 1.004 PMID:18622397
- SPS19: null, competitive growth, minimal medium, Relative fitness score: 1.004 PMID:18622397
- OCA1: null, competitive growth, YPD PMID:23103169; null, homozygous diploid, competitive growth, synthetic oak exudate medium (OAK) PMID:23103169; null, homozygous diploid, competitive growth, conditions that mimic Phase II of a batch fermentation (equi PMID:24040173
- RIM21: null, competitive growth, YPD PMID:23103169; null, homozygous diploid, competitive growth, synthetic oak exudate medium (OAK) PMID:23103169
- URA1: null, competitive growth, minimal medium, Relative fitness score: 1.009 PMID:18622397
- PSR2: null, competitive growth, minimal medium, Relative fitness score: 1.01 PMID:18622397; null, homozygous diploid, competitive growth, synthetic complete medium (SC) PMID:23103169; null, homozygous diploid, competitive growth, conditions that mimic Phase I of a batch fermentation (equiv PMID:24040173
- NOP13: null, homozygous diploid, competitive growth, glycerol medium (YPG) PMID:23103169; null, homozygous diploid, competitive growth, conditions that mimic Phase I of a batch fermentation (equiv PMID:24040173
- PDE2: null, competitive growth, minimal medium, Relative fitness score: 1.04 PMID:18622397; null, homozygous diploid, competitive growth, glycerol medium (YPG) PMID:23103169
- MIS1: null, homozygous diploid, competitive growth, synthetic oak exudate medium (OAK) PMID:23103169
- UTP15: reduction of function, competitive growth, minimal medium, Relative fitness score: 1.006 PMID:18622397
- CPP1: null, competitive growth, minimal medium, Relative fitness score: 1.005 PMID:18622397; null, homozygous diploid, competitive growth, glycerol medium (YPG) PMID:23103169
- PPZ1 (salt homeostasis regulator): null, homozygous diploid, competitive growth, glycerol medium (YPG) PMID:23103169; null, homozygous diploid, competitive growth, rich medium (YPD) w/6% ethanol (ETH) PMID:23103169
- TDA1: null, homozygous diploid, competitive growth, rich medium (YPD) w/6% ethanol (ETH) PMID:23103169
- EXO70: reduction of function, competitive growth, minimal medium, Relative fitness score: 1.004 PMID:18622397
- SNF3: null, competitive growth, minimal medium, Relative fitness score: 1.018 PMID:18622397
- YKL162C: null, competitive growth, minimal medium, Relative fitness score: 1.003 PMID:18622397
- RHO3: reduction of function, competitive growth, minimal medium, Relative fitness score: 1.001 PMID:18622397
- YNL146W: null, competitive growth, minimal medium, Relative fitness score: 1.001 PMID:18622397; null, homozygous diploid, competitive growth, glycerol medium (YPG) PMID:23103169
- SDS24: null, homozygous diploid, competitive growth, glycerol medium (YPG) PMID:23103169
- YIL086C: null, competitive growth, minimal medium, Relative fitness score: 1.002 PMID:18622397
- YDL034W: null, competitive growth, minimal medium, Relative fitness score: 1.002 PMID:18622397
- RGT1: null, competitive growth, minimal medium, Relative fitness score: 1.003 PMID:18622397
- YPR053C: null, homozygous diploid, competitive growth, glycerol medium (YPG) PMID:23103169; null, homozygous diploid, competitive growth, synthetic complete medium (SC) PMID:23103169
- YKL097C: null, competitive growth, minimal medium, Relative fitness score: 1.009 PMID:18622397
- TMA46: null, homozygous diploid, competitive growth, synthetic complete medium (SC) PMID:23103169; null, homozygous diploid, competitive growth, conditions that mimic Phase I of a batch fermentation (equiv PMID:24040173
- SRX1: null, competitive growth, minimal medium, Relative fitness score: 1.005 PMID:18622397
- ACK1 (Ack1p): null, competitive growth, minimal medium, Relative fitness score: 1.002 PMID:18622397
- RRI1: null, homozygous diploid, competitive growth, synthetic complete medium (SC) PMID:23103169
- OCA4: null, competitive growth, YPD PMID:23103169; null, homozygous diploid, competitive growth, synthetic oak exudate medium (OAK) PMID:23103169
- QDR1: null, competitive growth, minimal medium, Relative fitness score: 1.003 PMID:18622397
- TBF1: reduction of function, competitive growth, minimal medium, Relative fitness score: 1.006 PMID:18622397
- USV1 (Usv1p): null, competitive growth, minimal medium, Relative fitness score: 1.041 PMID:18622397
- MIP6: null, competitive growth, minimal medium, Relative fitness score: 1.021 PMID:18622397
- SNN1: null, competitive growth, YPD PMID:23103169; null, homozygous diploid, competitive growth, glycerol medium (YPG) PMID:23103169; null, homozygous diploid, competitive growth, rich medium (YPD) w/6% ethanol (ETH) PMID:23103169; 1 more
- HXT5 (hexose transporter HXT5): null, competitive growth, minimal medium, Relative fitness score: 1.004 PMID:18622397; null, homozygous diploid, competitive growth, glycerol medium (YPG) PMID:23103169
- ARV1: null, competitive growth, minimal medium, Relative fitness score: 1.039 PMID:18622397
- DIP5: null, competitive growth, minimal medium, Relative fitness score: 1.002 PMID:18622397
- TMC1 (Tmc1p): null, competitive growth, minimal medium, Relative fitness score: 1.012 PMID:18622397; null, competitive growth, YPD PMID:23103169; null, homozygous diploid, competitive growth, glycerol medium (YPG) PMID:23103169; 1 more
- ICY1: null, competitive growth, minimal medium, Relative fitness score: 1.014 PMID:18622397; null, homozygous diploid, competitive growth, rich medium (YPD) w/6% ethanol (ETH) PMID:23103169; null, homozygous diploid, competitive growth, synthetic complete medium (SC) PMID:23103169
- TYW1: null, competitive growth, minimal medium, Relative fitness score: 1.001 PMID:18622397; null, homozygous diploid, competitive growth, glycerol medium (YPG) PMID:23103169
- TVP23: null, competitive growth, minimal medium, Relative fitness score: 1.002 PMID:18622397
- NBP1: reduction of function, competitive growth, minimal medium, Relative fitness score: 1.003 PMID:18622397
- SWT21: null, homozygous diploid, competitive growth, glycerol medium (YPG) PMID:23103169; null, homozygous diploid, competitive growth, synthetic complete medium (SC) PMID:23103169
- OMA1 (metalloendopeptidase): null, competitive growth, minimal medium, Relative fitness score: 1.004 PMID:18622397
- FIG1: null, competitive growth, minimal medium, Relative fitness score: 1.008 PMID:18622397
- MET31: null, homozygous diploid, competitive growth, rich medium (YPD) w/6% ethanol (ETH) PMID:23103169
- YOR292C: null, competitive growth, minimal medium, Relative fitness score: 1.011 PMID:18622397; null, homozygous diploid, competitive growth, synthetic oak exudate medium (OAK) PMID:23103169
- POM152 (Pom152p): null, homozygous diploid, competitive growth, rich medium (YPD) w/6% ethanol (ETH) PMID:23103169
- RPL40A (ubiquitin-60S ribosomal protein eL40 RPL40A fusion protein): null, competitive growth, minimal medium, Relative fitness score: 1.005 PMID:18622397; null, homozygous diploid, competitive growth, conditions that mimic Phase I of a batch fermentation (equiv PMID:24040173
- BMT5: null, homozygous diploid, competitive growth, glycerol medium (YPG) PMID:23103169; null, homozygous diploid, competitive growth, rich medium (YPD) w/6% ethanol (ETH) PMID:23103169
- PEX19: null, homozygous diploid, competitive growth, synthetic complete medium (SC) PMID:23103169
- RRP36: reduction of function, competitive growth, minimal medium, Relative fitness score: 1.003 PMID:18622397
- FMP27: null, homozygous diploid, competitive growth, synthetic complete medium (SC) PMID:23103169
- GPI11: reduction of function, competitive growth, minimal medium, Relative fitness score: 1.008 PMID:18622397
- INO1 (inositol-3-phosphate synthase INO1): null, homozygous diploid, competitive growth, glycerol medium (YPG) PMID:23103169
- FIG2: null, homozygous diploid, competitive growth, conditions that mimic Phase II of a batch fermentation (equi PMID:24040173
- SAP4: null, homozygous diploid, competitive growth, glycerol medium (YPG) PMID:23103169; null, homozygous diploid, competitive growth, rich medium (YPD) w/6% ethanol (ETH) PMID:23103169
- RGS2: null, competitive growth, minimal medium, Relative fitness score: 1.016 PMID:18622397; null, homozygous diploid, competitive growth, glycerol medium (YPG) PMID:23103169; null, homozygous diploid, competitive growth, synthetic complete medium (SC) PMID:23103169
- YLL054C: null, competitive growth, minimal medium, Relative fitness score: 1.003 PMID:18622397
- CPR8: null, homozygous diploid, competitive growth, rich medium (YPD) w/6% ethanol (ETH) PMID:23103169
- DAL4: null, competitive growth, minimal medium, Relative fitness score: 1.005 PMID:18622397
- PGM2 (phosphoglucomutase PGM2): null, homozygous diploid, competitive growth, glycerol medium (YPG) PMID:23103169
- RIM15: null, competitive growth, minimal medium, Relative fitness score: 1.007 PMID:18622397; null, homozygous diploid, competitive growth, glycerol medium (YPG) PMID:23103169
- YNR048W: null, homozygous diploid, competitive growth, glycerol medium (YPG) PMID:23103169; null, homozygous diploid, competitive growth, conditions that mimic Phase II of a batch fermentation (equi PMID:24040173
- SGF11: null, homozygous diploid, competitive growth, glycerol medium (YPG) PMID:23103169; null, homozygous diploid, competitive growth, synthetic oak exudate medium (OAK) PMID:23103169; null, homozygous diploid, competitive growth, conditions that mimic Phase II of a batch fermentation (equi PMID:24040173
- EMI1: null, homozygous diploid, competitive growth, synthetic complete medium (SC) PMID:23103169
- YPL071C: null, homozygous diploid, competitive growth, glycerol medium (YPG) PMID:23103169
- YCL042W: null, competitive growth, minimal medium, Relative fitness score: 1.003 PMID:18622397
- SLZ1: null, competitive growth, minimal medium, Relative fitness score: 1.015 PMID:18622397; null, homozygous diploid, competitive growth, synthetic complete medium (SC) PMID:23103169
- YDR157W: null, homozygous diploid, competitive growth, rich medium (YPD) w/6% ethanol (ETH) PMID:23103169
- YNL057W: null, homozygous diploid, competitive growth, synthetic complete medium (SC) PMID:23103169
- IST2 (Ist2p): null, competitive growth, minimal medium, Relative fitness score: 1.044 PMID:18622397
- JHD2: null, competitive growth, minimal medium, Relative fitness score: 1.048 PMID:18622397
- YSA1: null, competitive growth, minimal medium, Relative fitness score: 1.002 PMID:18622397
- PAU7: null, homozygous diploid, competitive growth, synthetic complete medium (SC) PMID:23103169
- YLR126C: null, competitive growth, minimal medium, Relative fitness score: 1.003 PMID:18622397
- YNR014W: null, competitive growth, minimal medium, Relative fitness score: 1.006 PMID:18622397
- RRT13: null, competitive growth, minimal medium, Relative fitness score: 1.007 PMID:18622397
- YMR031W-A: null, competitive growth, minimal medium, Relative fitness score: 1.002 PMID:18622397
- SPO77: null, competitive growth, minimal medium, Relative fitness score: 1.008 PMID:18622397
- EKI1: null, competitive growth, minimal medium, Relative fitness score: 1.009 PMID:18622397; null, homozygous diploid, competitive growth, rich medium (YPD) w/6% ethanol (ETH) PMID:23103169
- YSW1: null, competitive growth, minimal medium, Relative fitness score: 1.005 PMID:18622397
- MSL1: null, competitive growth, minimal medium, Relative fitness score: 1.003 PMID:18622397
- TFC7: reduction of function, competitive growth, minimal medium, Relative fitness score: 1.003 PMID:18622397
- VPS27: null, homozygous diploid, competitive growth, conditions that mimic Phase I of a batch fermentation (equiv PMID:24040173
- KIN82: null, competitive growth, minimal medium, Relative fitness score: 1.007 PMID:18622397
- YPT31: null, homozygous diploid, competitive growth, synthetic oak exudate medium (OAK) PMID:23103169
- YPR063C: null, competitive growth, minimal medium, Relative fitness score: 1.001 PMID:18622397; null, homozygous diploid, competitive growth, rich medium (YPD) w/6% ethanol (ETH) PMID:23103169
- MPM1: null, competitive growth, minimal medium, Relative fitness score: 1.012 PMID:18622397
- FRM2: null, competitive growth, minimal medium, Relative fitness score: 1.005 PMID:18622397
- YNL338W: null, competitive growth, minimal medium, Relative fitness score: 1.002 PMID:18622397
- ELC1: null, competitive growth, minimal medium, Relative fitness score: 1.034 PMID:18622397
- ECM23: null, competitive growth, minimal medium, Relative fitness score: 1.017 PMID:18622397
- SPA2: null, competitive growth, minimal medium, Relative fitness score: 1.006 PMID:18622397
- YNL028W: null, competitive growth, minimal medium, Relative fitness score: 1.01 PMID:18622397
- DDI2: null, competitive growth, minimal medium, Relative fitness score: 1.003 PMID:18622397
- CDC14: reduction of function, competitive growth, minimal medium, Relative fitness score: 1.002 PMID:18622397
- GLO4: null, competitive growth, minimal medium, Relative fitness score: 1.007 PMID:18622397
- PDC5: null, homozygous diploid, competitive growth, rich medium (YPD) w/6% ethanol (ETH) PMID:23103169
- TRX1 (thioredoxin TRX1): null, competitive growth, minimal medium, Relative fitness score: 1.005 PMID:18622397
- FIN1: null, competitive growth, minimal medium, Relative fitness score: 1.001 PMID:18622397; null, homozygous diploid, competitive growth, rich medium (YPD) w/6% ethanol (ETH) PMID:23103169
- SAM4: null, competitive growth, minimal medium, Relative fitness score: 1.002 PMID:18622397
- NBP35: reduction of function, competitive growth, minimal medium, Relative fitness score: 1.003 PMID:18622397
- SDS3: null, homozygous diploid, competitive growth, glycerol medium (YPG) PMID:23103169
- DUS4: null, competitive growth, minimal medium, Relative fitness score: 1.027 PMID:18622397
- VHS3: null, homozygous diploid, competitive growth, synthetic complete medium (SC) PMID:23103169
- ERG24: null, competitive growth, minimal medium, Relative fitness score: 1.001 PMID:18622397
- UTP9: reduction of function, competitive growth, minimal medium, Relative fitness score: 1.005 PMID:18622397
- SRL4: null, competitive growth, minimal medium, Relative fitness score: 1.018 PMID:18622397
- RXT3: null, competitive growth, minimal medium, Relative fitness score: 1.013 PMID:18622397; null, homozygous diploid, competitive growth, synthetic complete medium (SC) PMID:23103169
- FEN2: null, homozygous diploid, competitive growth, glycerol medium (YPG) PMID:23103169
- YKL202W: null, competitive growth, minimal medium, Relative fitness score: 1.023 PMID:18622397
- NSE1: reduction of function, competitive growth, minimal medium, Relative fitness score: 1.003 PMID:18622397
- SPG1: null, competitive growth, minimal medium, Relative fitness score: 1.002 PMID:18622397
- RRP9: reduction of function, competitive growth, minimal medium, Relative fitness score: 1.006 PMID:18622397
- ROX1: null, homozygous diploid, competitive growth, rich medium (YPD) w/6% ethanol (ETH) PMID:23103169
- PMC1: null, competitive growth, minimal medium, Relative fitness score: 1.001 PMID:18622397; null, homozygous diploid, competitive growth, synthetic oak exudate medium (OAK) PMID:23103169
- BUD7: null, competitive growth, minimal medium, Relative fitness score: 1.006 PMID:18622397
- CSH1: null, competitive growth, minimal medium, Relative fitness score: 1.007 PMID:18622397; null, homozygous diploid, competitive growth, glycerol medium (YPG) PMID:23103169; null, homozygous diploid, competitive growth, rich medium (YPD) w/6% ethanol (ETH) PMID:23103169; 1 more
- MPS1: reduction of function, competitive growth, minimal medium, Relative fitness score: 1.010 PMID:18622397
- HIS1: null, homozygous diploid, competitive growth, glycerol medium (YPG) PMID:23103169
- CQD1: null, homozygous diploid, competitive growth, rich medium (YPD) w/6% ethanol (ETH) PMID:23103169
- IPT1: null, homozygous diploid, competitive growth, synthetic complete medium (SC) PMID:23103169
- PSP1: null, competitive growth, minimal medium, Relative fitness score: 1.015 PMID:18622397; null, homozygous diploid, competitive growth, rich medium (YPD) w/6% ethanol (ETH) PMID:23103169
- DIT1: null, competitive growth, minimal medium, Relative fitness score: 1.003 PMID:18622397
- TSR3: null, homozygous diploid, competitive growth, glycerol medium (YPG) PMID:23103169
- FAR1: null, competitive growth, minimal medium, Relative fitness score: 1.019 PMID:18622397
- YKR032W: null, competitive growth, minimal medium, Relative fitness score: 1.007 PMID:18622397
- YPF1 (aspartic endopeptidase): null, competitive growth, minimal medium, Relative fitness score: 1.009 PMID:18622397; null, homozygous diploid, competitive growth, rich medium (YPD) w/6% ethanol (ETH) PMID:23103169
- YPT32: null, competitive growth, minimal medium, Relative fitness score: 1.008 PMID:18622397
- MCP1: null, competitive growth, minimal medium, Relative fitness score: 1.004 PMID:18622397
- DBP9: reduction of function, competitive growth, minimal medium, Relative fitness score: 1.001 PMID:18622397
- RPS17B: null, homozygous diploid, competitive growth, glycerol medium (YPG) PMID:23103169

Child terms with annotated genes: competitive fitness: increased (ethanol) (635)
